Organism: Homo sapiens
Source: Harmonizome dataset GO Molecular Function Annotations 2025
Set type: molecular function
Association: gene-molecular function associations from curated gene annotations
Measurement: association by literature curation

Genes (8):
- PLA2G4A (phospholipase A2 group IVA)
- PLA2G4C (phospholipase A2 group IVC)
- PLA2G6 (phospholipase A2 group VI)
- PRDX5 (peroxiredoxin 5)
- PLA2G5 (phospholipase A2 group V)
- PNPLA8 (patatin like domain 8, phospholipase A2)
- PLA2G15 (phospholipase A2 group XV)
- PLA2G7 (phospholipase A2 group VII)

Gene set: calcium-independent phospholipase A2 activity
Catalysis of the reaction: phosphatidylcholine + H2O = 1-acylglycerophosphocholine + a carboxylate. This reaction does not require Ca2+. (Gene Ontology, GO_0047499)
Link: http://amigo.geneontology.org/amigo/term/GO:0047499
